Organism: Homo sapiens
Source: Harmonizome dataset WikiPathways Pathways 2024
Set type: pathway
Association: protein-pathway associations from curated pathways
Measurement: association by literature curation

Genes (9):
SLC1A1, SLC36A2, SLC7A9, SLC6A20, SLC6A19, SLC7A7, CLTRN, SLC3A2, SLC3A1

Gene set: Amino acid transport defects IEMs
Link: https://www.wikipathways.org/pathways/WP5029.html
